Kallikrein-5 (KLK5)
Therapeutic Target Database, patented-recorded target

Gene: KLK5
Synonyms: UNQ570/PRO1132; Stratum corneum tryptic enzyme; SCTE; Kallikrein-like protein 2; KLK-L2
Class: Peptidase
EC number: EC 3.4.21.-
Function: May be involved in desquamation.

Drugs by highest clinical status
Investigative: PMID23849879C3 (inhibitor); PMID25489658C4d (inhibitor)
